Splat_336, allen brain
Homo sapiens, Human Reference Atlas ASCT+B tables

Located in: midbrain (mesencephalon)
Organ: allen brain
References: Siletti, Kimberly et al. 2022. "Transcriptomic diversity of cell types across the adult human brain." bioRxiv. https://doi.org/10.1101/2022.10.12.511898; https://doi.org/10.1101/2022.10.12.511898

Gene markers (2):
- ONECUT1 (one cut homeobox 1)
- SACK1B (scaffolding CK1 anchoring protein B)
